Organism: Rattus norvegicus
Source: Reactome, Enrichment Map gene sets
Note: members projected from human orthologs

Genes (152):
Adam19 Adam33 Adrm1 Afdn Amot Ang2 Angptl4 Arhgap32 Banp Cadm1 Cadm2 Cadm3 Canx Cbll1 Cdh1 Cdh10 Cdh11 Cdh12 Cdh13 Cdh15 Cdh17 Cdh18 Cdh2 Cdh24 Cdh3
Cdh5 Cdh6 Cdh7 Cdh8 Cdh9 Csnk2a1 Csnk2a2 Csnk2b Ctbp1 Ctbp2 Ctnnb1 Ctnnd1 Cts7l2 Ctsb Ctss Dad1 Ddost Dnm2 Dnttip1 Eed ENSRNOG00000062927 ENSRNOG00000066901 Eps15 Ezh2 F11r
Furin Ganab H2ab2 H2ac10 H2ac18 H2ac4 H2aj H2ax H2az2 H2bc1 H2bc12 H2bc27 H3c15 H3f3b H4c1 Hdac1 Hdac2 Hist1h2bc Hist1h2bo Hist1h2bq Jup Kdm1a Kmt5a Mdm2 Mogs
Mphosph8 Mtbp Nectin1 Nectin2 Nectin3 Nectin4 Ost4 Ostc Pard3 Pard6a Pard6b Pard6g Pcsk6 Pcsk7 Pip5k1c Pomt1 Pomt2 Prkci Prkcsh Psma1 Psma2 Psma3 Psma4 Psma5 Psma6
Psma7 Psmb1 Psmb2 Psmb3 Psmb4 Psmb5 Psmb6 Psmb6l1 Psmb7 Psmc1 Psmc2 Psmc3 Psmc4 Psmc5 Psmc6 Psmd1 Psmd11 Psmd12 Psmd13 Psmd14 Psmd2 Psmd3 Psmd6 Psmd7 Psmd8
Pvr Rbbp7 Rpn1 Rpn2 Rps27a Sdk1 Sdk2 Sec11a Sec11c Sirt1 Smarca4 Sp1 Spcs1 Spcs2 Spcs3 Stt3a Suz12 Tle1 Tmem258b Twist1 Ubb Ubbl1 Ubc Vcl Zeb1
Zeb2 Zmym2

Pathway: Cell-cell junction organization
Identifier: 10185287
